Organism: Mus musculus
Source: MSigDB 2026.2.Mm, GO cellular component

Members (27):
- Ascc1 (activating signal cointegrator 1 complex subunit 1)
- Ascc2 (activating signal cointegrator 1 complex subunit 2)
- Ascc3 (activating signal cointegrator 1 complex subunit 3)
- Atm (ataxia telangiectasia mutated)
- Brca1 (breast cancer 1, early onset)
- Brca2 (breast cancer 2, early onset)
- Cyren (cell cycle regulator of NHEJ)
- Dclre1c (DNA cross-link repair 1C)
- Fancd2 (Fanconi anemia, complementation group D2)
- Fanci (Fanconi anemia, complementation group I)
- Fignl1 (fidgetin-like 1)
- Firrm (FIGNL1 interacting regulator of recombination and mitosis)
- Kdm1a (lysine (K)-specific demethylase 1A)
- Lig4 (ligase IV, DNA, ATP-dependent)
- Msh4 (mutS homolog 4)
- Msh5 (mutS homolog 5)
- Nhej1 (non-homologous end joining factor 1)
- Palb2 (partner and localizer of BRCA2)
- Paxx (non-homologous end joining factor)
- Phf21a (PHD finger protein 21A)
- Prkdc (protein kinase, DNA activated, catalytic polypeptide)
- Rcor1 (REST corepressor 1)
- Rnf168 (ring finger protein 168)
- Trp53bp1 (transformation related protein 53 binding protein 1)
- Xrcc4 (X-ray repair complementing 4)
- Xrcc5 (X-ray repair complementing 5)
- Xrcc6 (X-ray repair cross complementing 6)

Gene list: GOCC_DNA_REPAIR_COMPLEX
DNA repair complex
Exact source: GO:1990391
